# CCR3 signaling in eosinophils

Organism: Homo sapiens
Source: Enrichr library BioPlanet 2019
Set type: genes taking part in a curated pathway
Resource: https://tripod.nih.gov/bioplanet/

Genes (22):
CCL11 CCR3 CFL1 DECR1 GNAQ GNAS HRAS LIMK1 MAP2K1 MAPK1 MAPK3 MYL2 NOX1 PIK3C2G PLCB1 PPP1R12B PRKCA PRKCB PTK2 RAF1 RHOA ROCK2
